Organism: Mus musculus
Source: Rat Genome Database disease ontology annotations
Evidence codes: IEP expression pattern; ISO sequence orthology

Genes annotated directly (18):
- Agt (angiotensinogen): ISO PMID:23322513
- Calca (calcitonin/calcitonin-related polypeptide, alpha): ISO PMID:19152794
- Ccr2 (C-C motif chemokine receptor 2): ISO PMID:18096169
- Gcg (glucagon): ISO PMID:19654434
- H2-Ea (histocompatibility 2, class II antigen E alpha): ISO PMID:3142800
- Il15 (interleukin 15): IEP PMID:11832994
- Il6 (interleukin 6): ISO PMID:19442860
- Kcnj11 (potassium inwardly rectifying channel, subfamily J, member 11): ISO PMID:18001323
- Mfn2 (mitofusin 2): ISO PMID:27521417
- Pdx1 (pancreatic and duodenal homeobox 1): IEP PMID:17673521
- Ppargc1a (peroxisome proliferative activated receptor, gamma, coactivator 1 alpha): ISO PMID:24361842
- Ptprn2 (protein tyrosine phosphatase receptor type N polypeptide 2): ISO PMID:15004204
- Relb (Relb proto-oncogene, NFKB subunit): ISO PMID:10630383
- Sirt3 (sirtuin 3): ISO PMID:24361842
- Slc4a2 (solute carrier family 4 (anion exchanger), member 2): ISO PMID:24105628
- Slc4a8 (solute carrier family 4 (anion exchanger), member 8): ISO PMID:24105628
- Ucp1 (uncoupling protein 1 (mitochondrial, proton carrier)): ISO PMID:12659879
- Ucp3 (uncoupling protein 3 (mitochondrial, proton carrier)): ISO PMID:12659879; ISO PMID:17587402

Disease: prediabetes syndrome
A glucose metabolism disease that is characterized by blood glucose levels are high, but not high enough to be classified as type 2 diabetes.
Identifier: DOID:11716
Synonyms: prediabetes; prediabetic state; prediabetic states
Parent terms: is a glucose metabolism disease; is a diabetes mellitus
